Organism: Xenopus tropicalis
Source: Gene Ontology annotations
Aspect: molecular function
Evidence codes: IBA biological aspect of ancestor

Genes annotated directly (1):
- hsd11b2: enables, IBA

GO term: 11-beta-hydroxysteroid dehydrogenase (NAD+) activity
Catalysis of the reaction: an 11-beta-hydroxysteroid + NAD+ = an 11-oxosteroid + NADH + H+.
Identifier: GO:0070523
Parent terms: is a steroid dehydrogenase activity, acting on the CH-OH group of donors, NAD or NADP as acceptor
